Organism: Bos taurus
Source: Gene Ontology annotations
Aspect: molecular function
Evidence codes: IEA electronic annotation; ISS sequence or structural similarity

Genes annotated directly (1):
- PLPP6 (phospholipid phosphatase 6): enables, ISS; IEA

GO term: farnesyl diphosphatase activity
Catalysis of the reaction: (2E,6E)-farnesyl diphosphate + H2O = (2E,6E)-farnesyl phosphate + phosphate + H+.
Identifier: GO:0120557
Parent terms: is a polyprenyl diphosphate phosphatase activity
